# CHLOROTHALONIL

Organism: Homo sapiens
Source: Harmonizome dataset DGIdb Drug Targets 2026
Set type: drug
Association: protein-drug associations by data aggregation and curation
Measurement: association by data aggregation

Genes (12):
RXRA, THRB, MAPK1, USP1, POLI, SMAD3, HPGD, MAPT, TP53, VDR, CYP3A4, AR

Link: https://dgidb.org/results?searchType=drug&searchTerms=CHLOROTHALONIL
